# Axenfeld-Rieger syndrome type 3

Organism: Xenopus tropicalis
Source: Alliance of Genome Resources disease annotations
Evidence codes: IEA electronic annotation

An Axenfeld-Rieger characterized by an anteriorly displaced Schwalbe line, the presence of another ocular anomaly (hypoplasia of iris stroma, corectopia, or iridocorneal adhesions), and nonocular anomalies including maxillary hypoplasia, hypodontia, microdontia, protuberant periumbilical skin, sensorineural hearing loss, and congenital cardiac or renal anomalies syndrome that has material basis in heterozygous mutation in the FOXC1 gene on chromosome 6p25.

Associated genes (2):
- bmp4 (bone morphogenetic protein 4): implicated via orthology, IEA based on Bmp4 (Mmu)
- foxc1 (forkhead box C1): implicated via orthology, IEA based on FOXC1 (Hsa)

Identifier: DOID:0110122
Synonyms: anterior chamber cleavage syndrome; anterior segment mesenchymal dysgenesis; Axenfeld-Rieger anomaly with cardiac defects and/or sensorineural hearing loss; RIEG3; Rieger syndrome type 3
Parent terms: is a Axenfeld-Rieger syndrome
